GO term: cargo adaptor activity
Species: Bos taurus
Database: Gene Ontology annotations
Description: Binding directly to the structural scaffolding elements of a vesicle coat (such as clathrin or COPII), and bridging the membrane, cargo receptor, and membrane deformation machinery.
Identifier: GO:0140312
Parent terms: is a protein-macromolecule adaptor activity
Child terms with annotated genes: clathrin-cargo adaptor activity (14)
Aspect: molecular function
Evidence codes: IBA biological aspect of ancestor; IEA electronic annotation

Genes annotated directly (5):
- VPS29 (VPS29 retromer complex component): contributes to, IBA
- GOLPH3L (golgi phosphoprotein 3 like): enables, IBA; IEA
- COG3 (component of oligomeric golgi complex 3): enables, IBA
- GGA3 (golgi associated, gamma adaptin ear containing, ARF binding protein 3): enables, IEA
- VPS35 (VPS35 retromer complex component): contributes to, IBA

Further genes annotated to more specific terms (14):
AP1G2 AP1M1 AP1M2 AP1S1 AP1S2 AP1S3 AP2A2 AP2B1 AP2M1 AP2S1 AP3M1 AP3M2 AP4M1 STON1
